microRNA set: GO0004887 thyroid hormone receptor activity
Species: Rattus norvegicus
Database: miEAA, miRWalk GO mature

microRNAs (1):
- rno-miR-27a-3p
